Gene list: GOBP_LIVER_REGENERATION
Species: Homo sapiens
Database: MSigDB 2026.2.Hs, GO biological process
Description: liver regeneration
Exact source: GO:0097421

Members (26):
- CSNK2A2 (casein kinase 2 alpha 2)
- IHH (Indian hedgehog signaling molecule)
- TGFB1 (transforming growth factor beta 1)
- GUCD1 (guanylyl cyclase domain containing 1)
- CEBPB (CCAAT enhancer binding protein beta)
- UCP2 (uncoupling protein 2)
- PRMT5 (protein arginine methyltransferase 5)
- CA3 (carbonic anhydrase 3)
- PCNA (proliferating cell nuclear antigen)
- RAP1A (RAP1A, member of RAS oncogene family)
- IL10 (interleukin 10)
- SLC22A4 (solute carrier family 22 member 4)
- VTN (vitronectin)
- IL6 (interleukin 6)
- FLT3 (fms related receptor tyrosine kinase 3)
- AURKA (aurora kinase A)
- PNPT1 (polyribonucleotide nucleotidyltransferase 1)
- SLC7A5 (solute carrier family 7 member 5)
- SERPINA10 (serpin family A member 10)
- CLDN1 (claudin 1)
- TNF (tumor necrosis factor)
- TAT (tyrosine aminotransferase)
- GLI1 (GLI family zinc finger 1)
- PTCH1 (patched 1)
- SRSF5 (serine and arginine rich splicing factor 5)
- CPT1A (carnitine palmitoyltransferase 1A)
